TAL1 (TAL bHLH transcription factor 1, erythroid differentiation factor) (part 3 of 10)
Homo sapiens, GTRD 20.06

Method: at least one ChIP-seq meta-cluster of the factor in the promoter, -1000 to +100 bp from the transcription start site

Bound genes, continued:
FBXO38, RAC3, JRK, ENSG00000279306, HOXD4, PIGO, ENSG00000279319, AC004076.2, BCAT1, ZNF414, KTN1-AS1, WDR73, TRIM60, AC016831.6, EMX2, C6orf120, RASSF7, PFN1, ABCC2, ENSG00000260174, ACSM4, CDK17, PGBD4, ENSG00000269145, LOC124902769,
NPTXR, ELK1, PLXNB1, RNU6-97P, ENSG00000233805, BLCAP, LRRC37A16P, DBT, ABCC11, MTCYBP42, CDKN2D, RUFY3, LMCD1, UBAP2L, HIGD1AP13, TCF7L1, NCK1-DT, GSTK1, TMEM139, CIMAP3, ACVR1C, LOC100505985, LOC646112, SDSL, PRAG1,
LOC124904795, ZNF586, ENSG00000254699, LPO, H2BC4, RPL10A, ENSG00000272762, RAB3D, LOXL2-AS1, EDEM3, ENSG00000258996, RAB39A, CCDC83, PANO1, PPP1R12A, WDR48, SH3GL3, EIF5A, NSRP1P1, ZNF597, BAIAP2, AC099681.2, AL117332.1, MSRB1, RMP24,
TFG, BATF, NHSL3, RNU6-725P, CYP46A1, DDB1, DCUN1D4, ENSG00000272617, CYBC1, FAM204A, OR52A1, RNU2-4P, RNU6-672P, FRMD4A, ENSG00000260874, APOC1, LOC100288123, AMANZI, FBN2, ENSG00000172746, KRT8P20, DNAJC19P4, AL451164.1, LOC112268136, PDCD6,
CLPB, CENPF, AL133297.1, ENSG00000260188, CNTN4, ASCL2, ZNF622, ENSG00000257808, EP400P1, TRRAP, C17orf100, ZBTB18, FZD10-AS1, ENSG00000277957, CRYAB, ENSG00000268643, ZBTB45, VCAN, PDIA4, TOP1, H4C8, ENSG00000229976, C17orf58, RNA5SP75, RNU4-25P,
ENSG00000176222, MIEF2, ENSG00000279777, PFDN1, ACTA2, ENSG00000270811, AKT3, AC024028.1, SELENOOLP, TAMM41, TNFRSF21, RNU6-351P, CGRRF1, ENSG00000236255, INPP5E, ENSG00000180071, AC114489.1, ENSG00000229107, PAXBP1-AS1, DIP2C, ENSG00000231184, IL15, TIMM23B, MLXIPL, LRRFIP2,
ENSG00000262678, PROS1, CYP19A1, GCSAML, ASNS, PSORS1C1, ENSG00000158169, C1QTNF7-AS1, LINC02897, CCDC47, UBE2D4, NIPAL1, PPP1R12C, ENSG00000223797, AF127936.1, ENSG00000258404, USP12, KLHL29, DNAJC21, MTNR1B, PPP1R26P1, ENSG00000259288, ENSG00000263917, ENSG00000235166, MIR4669,
ENSG00000279407, PLK1, ENSG00000204860, FLOT1, ENSG00000226819, AC004584.3, SIN3B, ZSWIM9, DHX35, TOR1AIP2, ENSG00000229815, ENSG00000277206, CAND2, CBLN3, TGM5, VBP1, TMEM51, AC064805.1, MIR200CHG, AC244517.11, ZNF623, ENSG00000213778, ENSG00000257125, AL157400.4, NOXA1,
AC087623.3, ENSG00000250030, UBXN8, NMBR, RAB11FIP3, NUP160, MTREX, ARHGAP6, ENSG00000229703, SULT4A1, TIGD7, LRRC57, AP4E1, SLC31A2, PIK3C3, AC005304.1, KILH, ENSG00000275103, CASD1, AL160408.2, UBE2H, ENSG00000260927, LGALS3BP, CCDC14, DUSP19,
CFAP70, NEFH, TRPC2, TRPC6P1, SCGB3A1, APTR, ANTKMT, WT1-AS, CHAC1, ENSG00000224459, SLC49A3, SAXO1, LOC101928618, RIDAP2, RBM47-AS1, TFE3, NR5A2, DENND1C, PPP1R35, DGKE, GAS5, LINC00945, ENSG00000204293, SMAD5, NF2,
SLC36A1, KRTAP3-4P, ZNF443, SLC25A19, LOC105372132, ENSG00000259425, SEC14L1, PDP2, FNDC3B, ITGAX, SNORA1, ENSG00000260899, ENSG00000276784, AC092142.2, YAP1-DT, ENSG00000243085, MAZ, LOC105370764, ENSG00000280338, ENSG00000256591, PLS3, DLGAP2, ZNF24, LRAT, ISL1-DT,
RGS10, DOCK7, MIR4251, IL17RB, THEM4, SCARA5, TAOK3, RPL23AP11, CLDN12, TEDC2, TAF1B, ARMC6, CHRNB2, EEF1AKMT2, TRIP6, AL023803.3, LOC101929657, ENSG00000255136, RABL2A, LYSMD4, LINC01115, NUDT12, COL6A2, CDH22, DDX39B,
ARHGAP23, DAAM1, ENSG00000267905, RASGRF1-AS1, GCHFR, ETS1-AS1, AC013403.2, WDR12, ZNF295-AS1, GHDC, ENSG00000255170, ENSG00000267519, FPR2, SLC35G2, LL0XNC01-250H12.3, AC092484.1, TSPAN15, AC051649.1, RPS6P21, ID1, ENSG00000196266, TRAV32, INSL3, FBXL22, AC079921.2,
GNAI2, FGD6, SLC10A3, MARCHF2, HACL2, KLRD1, USP9X, GPR135, RGS12, MIR4314, CCDC50, NUP50, PRMT9, AP003119.3, ARL14EPL, ST6GALNAC6, ETV6, HOXA7, AC104982.2, UBE2E1, EIF3B, CD109-AS1, AMZ2P1, LOC124902333, ENSG00000259246,
RARA-AS1, AC022960.1, AC118553.1, ENSG00000279781, ENSG00000214976, MED31, ZNF394, PIK3R5-DT, MYSM1, ENSG00000279962, TRPS1, CSF2, RNVU1-19, GPAT4, ENSG00000271681, ILKAP, MRPL57, LACRT, FANK1-AS1, EIF3H, MIR3202-2, ENSG00000163602, NLRC3, RPP40, CLMN,
DTD1, CCDC144NL, CFL1P1, AC103739.2, CMPK1, AC001226.1, CLIC2, P2RY11, TENT2, NPHS1, AC010745.3, LOC124902571, RN7SL774P, METTL15, LOC107984851, ENSG00000279600, ZC3H15, ZNF99, H2AX, MATN2, ZNF670, RBM19, LINC01091, PABPC5-AS1, PHF20,
CNNM4, ENSG00000282206, ZNF93, NLRP6, OAS1, NOXO1, FDPS, DVL1, CC2D1B, DCAF6, RNF217, XPOTP1, CFAP44, ZNF132, FCER2, CFAP54, ICE2, PSAP, LOC100128293, VCAN-AS1, ENSG00000268729, TREM1, CDV3, PRKG1, OXSM,
ENSG00000215368, GET3, AKT2, MTMR3, FANCB, APP-DT, MOSPD1, SEPHS1, AC092953.2, DLD, TMEM184C, TPGS1, FZD8, SRA1, ATP1A4, HCCS-DT, HK2, IKBKG, AC084879.2, ARID2, RNA5SP471, YIPF2, RN7SKP38, CACUL1, COQ3,
ZNF713, SNHG15, ITGAV, AL160411.1, H2AC15, SERP1, ENSG00000275372, PLCE1, HTR7P1, NOL11, MIR4481, NT5C1A, RSPRY1, MIR489, VPS35L, ABCC9, FOXQ1, SOCS2-AS1, REPIN1, GTF2H4, FAM32A, MC4R, AC003991.1, ENSG00000255866, GALNT8,
PHC3, CCNYL1, ENSG00000203804, STX5, PKNOX2-DT, CAV2, ENSG00000239831, CRB1, IZUMO4, AIRIM, YDJC, ZNF529, C1QTNF6, HYPK, BIN1, SEC61A1, PCBD1, TRBV12-5, SH2B2, MIR532, NPLOC4, EOMES, RNU6-575P, ADRA1D, ENSG00000231715,
MGMT, OPRM1, CLMB, DHX15, VN1R12P, DHX32, RAB40C, XPO5, PALM, ASXL1, AL109811.1, NLK, BALR6, GNAT2, RNA5SP60, AC009970.1, TUBA4A, RAB17, MBOAT7, AC087392.5, BCL2L13, ANK1, ENSG00000270729, MIR548A2, RPS17P6,
HORMAD1, FAM3D, PLEK, RN7SL273P, MTA1-DT, RRAS, DIPK1A, TIMELESS, ENSG00000229016, AC003092.2, LRRC3B, LINC00869, ZNF417, CARD14, AP001429.1, NMNAT2, LLGL1, MXRA8, MIR141, RBMS2, NAPSB, ENSG00000236307, ENSG00000232894, NXT2, ERCC1,
ENSG00000238141, ABHD14B, OR6Y1, RIOK2, AL031587.2, RNA5SP492, ITGA4, NUDT7, RALGPS2, TRIB1, PHF13, ENSG00000242073, TMOD2, ENSG00000277809, EED, DGKZ, ZNF214, ZSWIM8, ENSG00000274356, DYNC1LI2-DT, R3HCC1, CEP126, RNU6-1105P, RBP4, LCOR,
ENSG00000270850, ENSG00000275915, TANC1, ENSG00000250264, RNU6-285P, RPS3P3, BMPR2, MKX, ZNF562, ENSG00000257800, ATG2B, BASP1-AS1, GATA2, RPL35AP14, AC008738.2, GMPR, FBXL18, AL451042.1, ENSG00000258048, TNNT3, ADCY8, PRORSD1P, LINC02594, KCNA3, MIMS1,
ENSG00000267315, H2AC21, FRAS1, ENSG00000198106, BMAL1, LINC02396, ABRAXAS2, TYW2, PSME2P3, ATP6V1B1, CCNL2, MARK3, EMP1, MIR6813, CSE1L, CLSPN, KNSTRN, POU2F2, AHDC1, LOC102724087, NUSAP1, TMEM225, MGAT5, GALE, FITM1,
AP2A1, ENSG00000204365, ENSG00000216331, ENSG00000182000, FAM193A, CENPH, ENSG00000280991, KLF14, PTCD2, OPA1, CEP44, ENSG00000224097, ADGRF1, SNX1, IFITM3, AC114803.1, CNTROB, TRIM31, LOC124903372, ECPAS, ARHGEF2-AS2, OR10R2, ADAM9, MAP3K5, RIDA,
TAPT1, PPCDC, PAWR, THOC1, PRTFDC1, AC012557.1, UBL7, GAS1, ENSG00000280177, RPRM, NECTIN1, HSPA4L, RPS12P25, SLC30A5, LOC102723413, ENSG00000270149, IGFL3, CPEB1-AS1, ENSG00000229282, ENSG00000241114, ESRP2, RPGR, ENSG00000269473, DDX17, AC097639.1,
CDCA4P3, HSD17B1-AS1, POLR2F-AS1, BOP1, TXNRD3, ENSG00000228040, ENSG00000282682, TASP1, LINC02204, HIP1R, AL031056.1, AP001189.4, C6, MICU3, HTRA3, LINC02154, MTND5P24, TMEM185B, APBA3, ENSG00000241547, CYC1, CYP8B1, AC011586.1, ENSG00000251604, PGP,
RNA5SP433, ENSG00000167774, AC092112.1, KCNN3, THAP3, TRBV20OR9-2, ARAP2-AS1, TTLL11-IT1, AC068189.1, CCL13, GNB1-DT, MIA2, ENSG00000238755, ATP2B1, AC079801.1, FRMD3, CHTF8, SPNS2, PSME2, VPS13A-AS1, SLC35B4, HGD, MRPS6, ENSG00000231296, LOH12CR2,
RNU7-123P, KLHL3, RPL23A, H3C12, RPS10, R3HDM4, DHRS13, LUC7L, TPRXL, ENSG00000275693, ENSG00000170647, UNKL, RPS15AP23, TMEM131, SCD5, AL391069.3, SH2D2A, AC104237.1, DENND4A, RNA5SP363, TPX2, RYR3, MIR584, CMTR1, AC068726.1,
POP1, CCDC112, KLHL42, DDI2, FKBP11, ENSG00000232702, BMAL2, AC026471.5, TMEM215, RPL8P5, RNU6-413P, RNU6-927P, ESAM, ENSG00000225905, CLIP3, IRX2, C16orf54, H2BC17, PPP1R13B, MCM8, PI16, VWA7, ZNF664, ENSG00000232807, TECPR1,
ADAMTS9-AS2, CABP4, CTSK, AC008705.2, TBX21, CHURC1, AL365356.3, ENSG00000224669, ATP6V1B1-AS1, GSTA4, PEDS1-UBE2V1, CD7, OR6J1, RNU6-954P, MRTFB, WDR74, AL157813.1, RNA5SP236, PPAN-P2RY11, AP006287.2, PHACTR4, ENSG00000253852, ATF3, IFT70B, CYP2A7P1,
AC102945.1, AL359258.2, FAM86EP, SLC6A20, CHST14, AC095057.3, FAR2, LTBP2, ENSG00000248878, CCDC110, EML2, LOC122455340, MTNAP1P1, RACGAP1, CNOT6, LYPD1, CD40LG, ATRNL1, BCLAF3, ENSG00000260537, ERCC3, LAMC3, FAM219B, AC008703.1, LEKR1,
RNU6-205P, ENSG00000260249, TADA3, ENSG00000227722, ENSG00000273299, KRT2, RN7SKP9, ENSG00000279029, KRT73-AS1, MT-TG, SLC25A52, PCDHA5, SEMA3C, RPS18P3, MAP4, KLHL12, TRIM16, EPDR1, FHIP1A-DT, MCCC1, LOC124900457, EFNB1, RLIM, GFAP, AC007220.1,
WNK3, SNORA72, DYNC1LI1, PRSS30P, DNAJC18, LRRC8C, CCDC74A, CEP295NL, AC008438.2, NNMT, LOC105372041, MYEF2, BCS1L, CA11, SLC71A1, DXO, GBF1, HCFC1R1, ENSG00000264093, AC092687.2, MT1H, WBP1, SLC4A5, ENSG00000179277, H4C7,
MIR889, ZNF641, APIP, UBE2V1P4, KIAA1614, ATPAF1, ENSG00000229013, ZNF254, UBXN6, ENSG00000226149, LOC124900558, ORMDL3, GALNT18-AS1, BIRC5, GOLGA3, SORBS2, MIR30A, EHD2, DPY19L3-DT, JAM2, BORCS5, LOC100506551, ENSG00000219992, PWAR5, FPR1,
MMP2, AL445649.1, CDC42EP3, HLX, RNU11, DNAJB5, ECT2, MIR758, TNS4, ENSG00000226986, ENSG00000224260, MAGI2-AS3, MIR1302-3, RNU2-37P, LOC100422528, EGR4, ENSG00000215452, ENSG00000259848, TMEM54, ATP5MFP1, PALMD, MYOM2, ENSG00000267751, RNF103, ENSG00000224916,
CHIA, ENSG00000213453, RNU6-284P, MTATP6P1, ENSG00000278989, HRH1, PDLIM2, MTLN, ENSG00000257065, ENSG00000249262, ENSG00000258689, ENSG00000259393, GPT, MIR6796, LINC02112, POMGNT2, ENSG00000240524, ENSG00000267699, AL132796.1, ENSG00000226405, AC004706.1, DYRK4, CDC42SE2, AGO2, AFG1L,
ENSG00000267191, SSUH2, TRAF5, TUBA1B, AL392172.1, IPO11, MRPS16, DNAH3, ZNF772, CHROMR, CHD4, ENSG00000215105, GIMAP5, EZR, ENSG00000276609, LINC01347, AC064836.3, ENSG00000279140, DNA2, EEF1A1P19, ADCK2, RPL7P3, TMEM273, AC016027.3, PGC,
MTND3P24, SNRPC, GNG4, CEBPB-AS1, ZNF32, AL442128.2, ENSG00000245468, RN7SL162P, PRPF38AP2, PLXNB3, AC093278.2, LIME1, MXD4, EGFLAM-AS2, SRD5A1, ENSG00000278754, PDCL, PSMD5, LINC01011, KIF5C, ZDHHC20P1, IFT22, SLC38A10, AC012560.1, PRKAA1,
TMEM130, PPFIA3, DLL1, DDX6, EPSTI1, C16orf95, ENSG00000267990, BTRC, ATOH8, AC073050.1, ENSG00000255700, PLOD3, ENSG00000229947, NACAD, ENSG00000224447, AC124283.1, DDX60L, MN1, FAM131B, LARGE2, MYO18B, PRR15L, ENSG00000234489, YBX1, STX18,
NEMF, LOC105377858, CHST1, GEM, LOC100271832, LOC107985579, ENSG00000228624, MIR3665, RNU6-670P, ENSG00000236703, ENSG00000248668, USP46-DT, KIFC3, UACA, RNA5SP212, RNU6-701P, ENSG00000273129, AC120114.2, HLA-B, RN7SKP16, ZIC4, NDFIP2-AS1, AC135782.3, DNAJC19, BEST2,
ENSG00000280450, PLP2, AL138831.2, DMXL2, TMEM106C, ACP1, SELENOM, ENSG00000272562, RHOG, BNIP3, LINC02098, TET1, ENSG00000213999, PDSS2, WAC, FBXO27, LOC100130731, LUC7L3, AIFM1P1, NBPF12, AC068389.3, CORO2B, ENSG00000236440, CFAP300, ENSG00000200895,
FOXD3-AS1, UBBP4, NME2, MSANTD3, ENSG00000259786, ENSG00000261356, FRMD8, ENSG00000263312, TMEM117, CBARP, OPRK1, AP001330.4, ENSG00000234663, MIR3132, ZBTB39, PEX10, ENSG00000267422, GATA3-AS1, ZNF320, EGLN2, AC007566.1, CASP1, FAM66B, SOX2, LYSET,
LOC100421603, ENSG00000257905, EP300, KIF5B, MIR3939, RPL7P7, PXDC1, ENSG00000249400, TJP3, RNA5SP493, TAT-AS1, SOX6, PNLIPRP1, ZNF518A, ENSG00000260851, TIMP3, EVC, FAM20A, ACACB, ZNF721, LINC01947, KRTAP21-1, ENSG00000259984, SNORA60, METTL25,
RTL5, IGHV3-23, DENND4B, CHRDL2, BSN, RNU6-1028P, LIAS, ENSG00000198948, PRSS35, TEN1, DQX1, ADO, ARFIP2, XPR1, ENSG00000267395, RPL36AP41, DPEP1, SHC4, LOC124900228, TMEM170A, FGFR2, AL691432.2, S100A5, AC090957.1, HORMAD2,
DDX54, RNA5SP115, THRA, SNORD42B, LOC100419318, TRAV25, CYP2F1, ENSG00000235352, CLCN5, CHKB-DT, ENSG00000254633, DVL2, C5orf34, MSMB, PKIA, CCDC30, AC068234.3, ADAM8, CCZ1, AGO1, LOC105374593, ENSG00000283176, LOC101928565, PRMT8, LINC02014,
AC023078.1, ENSG00000278993, UNKL-AS1, CSTF3, AC068993.2, ENSG00000256164, WDR1, ANXA2, KLF4, ST3GAL3, RNU6-1048P, RPS17P7, IFT46, KHDRBS1, CCNB2, GTF2A1L, TMEM105, DCPH1, PRELID3B, LOC124900470, POLRMTP1, MAP2K3, AL121845.4, TM9SF2, TADA1,
RIMKLB, ZNF304, ASH1L, ADGRG5, ZDHHC6, AFAP1L2, RAB10, SELENOF, ENSG00000233183, MT-TR, UCN2, GPX3, MROCKI, CFAP69, ENSG00000279850, ZNF451, DNAJC4, TMEM229B, ENSG00000268279, SCNN1G, HLA-K, MIR1225, AC006288.1, IGHV3-53, GYS1,
SRP9, ENSG00000276975, AC104695.3, UMODL1-AS1, REEP2, DCAF4, ENSG00000243659, DAB2IP, TULP4, ZNF547, LDLRAP1, ENSG00000258539, KLC2, PSMD8, RASL10A, SFTA2, RPL21P68, PCAT4, MOB1A, F11-AS1, BCL7B, HOXB2, SHISA8, KDELR3, DDX25,
FYRD1, RTKN, ENSG00000254601, LOC283683, ZNF670-ZNF695, ARAF, COASY, SDHAP2, ZBTB44-DT, B4GALNT4, MYBPC1, ENSG00000256948, NUTF2, PSMA3, ENSG00000255075, CT75, AC004528.1, UNC119B, ATM, ZNF844, BEST1, ENSG00000230427, RWDD3, ENSG00000253879, NTM,
TIMP1, RPS3, MIPEPP3, IL20RA, ZCCHC4, HPGD, ENSG00000260861, PTPRR, ZMIZ1-AS1, ENSG00000260152, STK10, MAGOH-DT, EIF1B, ENSG00000225253, DPPA5P2, AREL1, ENSG00000258465, ENSG00000279040, KLF2, RNU6-327P, ENSG00000261147, PDXK, BMS1P4, CHI3L2, LINC01381,
RHBDL3, GSTM2, HSD17B1P1, ITPKB-IT1, ENSG00000236591, ARNT2-DT, VSIG10, NCOA3, SYNGR2, FAM161B, ACO2P1, GRIN1, CISD1, ENSG00000255949, PLEKHA6, PRDM1, KDM2B, VEGFA, APLP1, MILR1, FOXA2, ENSG00000206549, GOLGA7B-DT, P2RY14, ATP8A1,
PKM, MGC16275, RPL21P95, RNU6-550P, DHX40, MED28, AC004839.2, ENSG00000267518, LINC02072, AC006581.1, AC092168.2, PRLH, LOC102546299, TRIM11, AL049780.2, ZNF224, ENSG00000205105, DCAF5, NHSL2, RC3H2, ZRANB3, CYP4X1, ENSG00000232065, TRIB2, AL109614.1,
MIR3155A, ENSG00000254483, GET4, ZNF227, RFXANK, PIGBOS1, ENSG00000214593, RPSAP72, TENT5C-DT, COL4A1, ALKAL2, SNORD116-4, WAS, GUCY1B2, ENSG00000250740, NOS1AP, LOC124902815, ENSG00000282097, PPHLN1, AL354977.1, GUCY1A1, ENSG00000232241, ENSG00000250385, NOL8, AL031714.1,
COPS9, MEG3, ENSG00000273948, PLEKHA1, SEZ6L, AC245100.1, ERCC4, ENSG00000251348, ASNSD1, SHANK2, PNN, FTLP20, RGS17, RAD54L, TSPAN13, RN7SL237P, PAX8-AS1, LOC101927413, FKBPL, NKX6-2, AK2, UCHL1, DERL1, WDR90, EVI2A,
OTUD6B, SGSH, ENSG00000187472, EIF1, ENSG00000258653, KU-MEL-3, MME, ENSG00000223646, MYMK, ACSS2, AEBP1, MIR524, MYOZ3, AP002856.2, CNGA4, C22orf46P, BEGAIN, PITX1, ENSG00000228293, RPS3AP10, NDUFB3, AC084125.1, GCSHP5, AC068721.1, CTDP1,
NRSN2-AS1, KNTC1, RFX1, NDUFS6, C16orf95-DT, SYNJ2BP-COX16, LIG1, SLC7A11, SYCP2, HRH2, HEBP2, UBQLN1-AS1, KIR3DX1, LINC00471, KRTAP2-5P, ANKRD42, BCL2L2-PABPN1, ARHGAP26, SLC23A2, TEKT5, PIK3CD, VASH2, MRPS17P5, TLR7, ENSG00000224358,
C17orf107, SRSF10, ENSG00000249679, LAMB2, AC009126.1, MTND4LP23, YAE1-DT, ENSG00000237137, NAV3, SNORD93, PPP6R2, AL137246.2, SVBP, RASSF5, TFPI, MRPL15, OR4K8P, CAMK2N2, ANHX, STX7, PIK3R4, XRCC6, FAM86HP, PICK1, WDR83OS,
EEF1A1P34, AL355306.2, AC084346.1, RPS6KA3, ENSG00000259899, PBXIP1, YBX1P4, AC021785.1, MTM1, AC117383.1, ENSG00000246982, ADRA2A, ENSG00000228928, LOXL3, HECW2, ENSG00000272367, TMX4, RNU6-1115P, PAX2, MED11, SNAPC4, CDKN1C, LOC124906379, MIR4482, WDR18,
POLR1E, BANK1, CHFR, RNA5-8SP7, MIR3622B, ENSG00000171483, MTBP, MCM4, CRTAP, FURIN, HOMER2, AL138966.2, ENSG00000237848, DACH1, AC233280.1, SCARF2, CREB3L4, GCFC2, LOC101928196, SAMMSON, KRT8P12, ENSG00000235775, ENSG00000253720, LINC02593, KCTD2,
PRRX1, BAP1, ENSG00000256518, ADGRB3, ZNF442, PRCP, NRAS, PPP5C, GFPT2, IFI44, CUBNP3, IQSEC2, TTC19, RPL30P12, IGFBPL1, AMMECR1, ENSG00000282968, CELA2B, AGPAT3, ENSG00000279289, SHISA2, ZNF555, ISCA2, STRN4, PIM3,
ENSG00000248458, LRRC45, SPATA6L, ENSG00000250129, ENSG00000279605, S1PR4, WDR72, ENSG00000245281, PET100, GRB10, MIR548AL, RFX5, LYZL6, RPSAP58, DNASE2, CLPTM1L, KCNJ4, FAM174A, FUT1, ENSG00000231398, MINDY3, CFAP206, ENSG00000227638, EFCAB6-DT, FGF17,
LCTL, LRRC23, SHISA9, HOXA5, RPP25L, AL645608.4, IBA57, RPL4P1, SPTBN5, GZF1, VPS26BP1, MTND5P27, LOC105376892, TMEM50A, ENSG00000267282, CCND3, LINC01133, ENSG00000230515, IRF2, ENSG00000255292, ZIC1, PSMD6-AS1, AC121761.2, GRID1-AS2, CEP43,
RN7SL498P, ENSG00000277757, MIR6726, PXK, AMBP, RUNDC1, ENSG00000230290, SMIM26, AC112907.1, RBBP9, B3GALT9, NEGR1, AC123912.1, ZNF74, GALNT12, AC073842.2, ZSCAN5A, AC010504.1, SEC63, AL451081.1, TECPR2, AL162274.1, HIF1A-AS3, MKKS, RAB32,
ADGB-DT, ARL2BP, SELENOS, ZDHHC22, MTATP8P1, DTYMK, MIR1249, AC083809.1, LYLDT1, TFAP2C, ATG9A, LINC01485, C8orf34, LINC02815, GTF2A1-AS1, ENSG00000267598, HS2ST1, TGM1, PPP1R14A, POLE4, RNU6-125P, FNDC1, PLCG1-AS1, POMK, AC104071.1,
ENSG00000174840, ADAMTS14, SLC37A2, ZFYVE21, LINC01102, SEMA5A, RIPK4, PCGF2, AC025947.1, GABRR2, AC008115.1, AL645608.1, PDHA1, ENSG00000278908, TCF4, ALG11, GTSCR1, ENSG00000243349, CCPG1, C17orf114, RBM5, ARLN, ENSG00000279393, AL049874.3, ZNF750,
IRF8, TOMM20L, TEC, AC024884.2, CEACAM7, MOGS, AC016773.1, SLC12A8, HECTD4, MIR183, ENSG00000280321, TSLIG2, USP17L10, UBA52, GRHPR, DDX4, UBE2A, TMEM168, RNPC3-DT, ENSG00000270513, FUBP1, MAP3K8, ENSG00000272298, Z95114.4, ENSG00000225264,
C1QL4, AC051619.4, NME5, PHF24, ATXN7L3, RPL27, AC023200.1, AC009127.1, HPS5, SLC38A2-AS1, DSEL, THAP5, SAP30-DT, ERC2, ENSG00000225026, CLYBL-AS2, FBXO24, SWI5, AC022001.3, SULT2B1, METTL26, ANKRD37, AL121761.1, ENSG00000236953, EAF2,
ENSG00000217094, COA8, ENSG00000218586, ZC3HAV1, KMT5B, ZNF791, IFIT1B, LINC02236, EPN1, PECAM1, ARL6IP4, HMOX2, DCTN2, ALG8, GPX4, DYNLRB2, SPART, AC138932.5, ADCK5, MIR454, CYGB, LINC01625, ENSG00000224497, ENSG00000275437, CFLAR,
TLCD1, AC020928.2, MRPL4, ENO3, AL137779.1, ENSG00000185960, ENSG00000213645, AC012508.2, QPCTL, HPGDS, LINC02391, AL662884.1, SNRPA1, FAM43A, ENSG00000274317, SNORA21, NOL9, SNORA74A, SRSF8, NKAPP1, DEK, SS18L1, KIN, AC090826.2, NOL7,
ENSG00000246575, ACTN1-DT, ENSG00000277653, RN7SL299P, HNRNPA2B1, SF3B5, ENSG00000248702, PHACTR2-AS1, ENSG00000225898, DPY19L4, AC098828.2, LINC01843, AL391335.1, ENSG00000253669, TSPYL2, CEP55, RNU1-76P, KAT6A, LINC02288, NDUFB2, GBA2, ENSG00000255958, KRT8P46, TCP11L2, CELA2A,
CCT3, ENSG00000267036, ENSG00000215909, DNAAF11, RNF114, ENSG00000232970, AL359397.1, EPC1, ENSG00000259319, PPM1G, CPLX1, LRRC69, ENSG00000234709, LINC00244, AC114321.1, HOXC9, DSEL-AS1, PAXBP1, MTUS1-DT, LIPI, LOC124903956, ENSG00000264772, RNF20, RNA5SP480, LINC01410,
TRIM59, SPIN1, KRT7, FAM117A, ENSG00000252352, TPRG1L, RNF32, SNORA4, ENSG00000253410, STRADA, LOC124904687, LOC124900536, HECW2-AS1, PCSK9, AC004702.1, EML2-AS1, STARD7, CHRNA7, CLDND1, PSTPIP1, THTPA, ENSG00000272146, ZSCAN18, LRRC74B, AADAT,
TRAJ40, DUSP23, GPR55, ETF1, ENSG00000257303, GMNC, FAM151B, CSF3, AC005606.2, NUP50-DT, RNU2-63P, FLYWCH2, USP25, SLC39A8, ENSG00000248537, RNU4-62P, NUP205, TRBV9, CDK19, ZBP1, MTPAP, PSMC4, ENSG00000267630, LOC101927269, AMOT,
LINC01409, MTCO3P20, EHHADH, HYLS1, ROM1, ENSG00000196114, FRAT2, TNXB, MSC, ADGRL3, ENSG00000257935, FGF14-IT1, PADI2, ICMT, PXDNL, MIR140, POLR1G, ENSG00000250091, LIPT1, CAPN12, CRAT37, BAMBI, AC012313.9, RPL23AP5, IDH1-AS1,
FRMD6, ENSG00000256276, LINC03126, AL450468.2, AC016405.2, SNORA1B, LINC02348, AL512444.1, CSTF2T, RNPEPL1, AC027601.4, BBIP1, LINC02470, ADAMTS20, CDC34, ENSG00000236677, VWA3B, ACTN2, BTNL12P, PPP1R8, STEAP4, POMT1, CFD, MECOM-AS1, AC011676.4,
MANSC1, ENSG00000244283, SYT4, ENSG00000216721, ENSG00000227589, LOC105371062, NATD1, PPCS, UQCRBP2, LOC100420020, FZD5, LINC02724, OTUB2, ENSG00000231196, CPLANE1, YARS1, B4GAT1, RND2, ENSG00000279845, NIPAL2, ARL1, CYCSP53, RAB11FIP1, ZC3H4, MTHFD1,
MALSU1, B3GNT8, SLC22A5, ENSG00000224685, VWA5A, GLUD1P3, AC023790.2, MIR4638, OGA, TIMM8B, ENSG00000249307, ENSG00000253822, KANTR, SLAMF1, LDAF1, CEP72, AC113398.2, ENSG00000278895, ENSG00000267986, ENSG00000256837, C3orf86P, DDX10P1, ENSG00000230952, AC020558.2, SERTAD2,
TFF3, GLTP, LCN15, COL12A1, KDM2A, ENSG00000251298, RNF11, C22orf23, ENSG00000265794, SCN2A, HABP2, MALRD1, ENSG00000188646, AL162727.1, LOC124900437, EFNB3, NR2F2-AS1, GUSBP2, AL356489.1, ZP3, ENSG00000230860, PPP2R2C, EIF1AD, ALG10B, SNTB1,
E2F6, ENSG00000258114, SMG1P1, ENSG00000233437, GPATCH2, H2BC16P, SIGLEC17P, ZBTB8B, MIR1205, NR2E1, TIMM50, CCDC117, ENSG00000275515, GTF3C2, ENSG00000276067, ENSG00000237263, AC018755.1, ENSG00000259060, OBSL1, NPRL2, MYNN, CCDC141, VAPB, LRRC2, PIAS4,
NT5DC3, AL355112.1, LUC7L2, NRF1, TMEM132B, DNAI4, RPS15, AL358115.1, ZNF426, VSTM4, FUOM, KNDC1, DCAF1, AC103853.2, LINC01888, MECOM, AL355482.1, TNNI2, DLK1, ENSG00000223473, AC011840.4, AC004775.1, GAD2, NYX, VPS37D,
ENSG00000237436, RPL7A, AL451067.1, ENSG00000277496, APH1B, PPA1, ELAC1, KATNAL2, CPEB2-DT, MIR6722, CCDC62, S100A15A, LINC02611, RNF125, TMEM147, MRRF, PLEKHG3, LRRC32, LRP5L, LINC01619, EGLN3, ENSG00000255909, ENSG00000179082, RNASE11, ZNF525,
MAGED1, RN7SKP199, AC090589.2, SLC10A7, ENSG00000100101, ENSG00000233672, STK32C, NAPEPLD, SLC30A7, CNOT4P1, ERCC2, PGM1, AC084024.3, ARK2C, OR5S1P, SBDS, SLAIN1, BLOC1S3, C2CD4B, RIOX2, FBXO16, FGF11, FAM53B, ENSG00000254332, ZNF526,
ABCA15P, RMDN2, ANKAR, RXFP1, SNAPC5, GPHN, AC068898.2, GPR107, GUCY2D, SMARCB1, KLHDC8B, RN7SL278P, ZNF83, DMRT3, LINC00161, ZNF10, INPP4A, LINC01910, AC107072.1, MDM4, GPS2, KANSL2, TP53BP1, RNASEH2B, SLC68A1,
SEMA4D, PEG3, RAD54L2, MFN2, SPACA5, MTND3P12, NDOR1, SCN1A, SHISA7, RSL1D1, ZDHHC8BP, GK5, LOC107986837, TMEM68, NQO1-DT, RPS10P30, ENSG00000225940, ENSG00000228322, CTSV, PHF3, POLD1, KCTD12, RNU6-1180P, GPATCH3, TPI1P2,
SLC36A2, AC087741.2, SPO11, CEACAM16-AS1, PLD6, ENSG00000236960, PLEKHA2, ENSG00000224579, AARS2, ENSG00000277553, LGALS12, WARS2-AS1, ADAMTS16, MIR505, LAMP5-AS1, MIR570, TERT, STEAP2, SDF2, TRPC7, FLII, GSTZ1, TAC1, DNAJC9, CALB1,
INCENP, AC051619.8, AC103993.1, NSA2, ZNF565, IRF5, BCCIP, LETM1P1, LIMD2, ENSG00000247134, RNU6-444P, NIPA2, ZIC5, ENSG00000279172, SHOC1, HDHD3, PAWRP1, POMZP3, ZBTB9, MIR8056, AC005253.1, LAMA2, FSTL4, LRP4-AS1, ADAD1,
AC087521.3, ENSG00000255819, SYNJ2BP, P2RX7, FAM20C, TMED2, F11R, LINC01497, LAT, DHX57, SKIC2, RNF40, SPG11, NEXN, SCPPPQ1, MIR4521, PRDX1, FREM1, RN7SKP151, TUBB4B, ENSG00000255254, RIC8A, MBNL1, MIR579, DCXR,
KDSR-DT, LOC105372143, ANKRD29, RN7SL395P, IQANK1, COBL, IL12B, SPATC1, ENSG00000215369, ENSG00000275406, ENSG00000253125, ENSG00000151327, ENSG00000262097, GDPD4, EIF2AK2, ATF7, ENSG00000236318, GOT1, CTSD, RNU6-843P, ZRANB2-DT, GINS2, ENSG00000225226, MIR3978, RSPH4A,
ENSG00000226659, ENSG00000222460, LIF-AS1, HROB, ITLN1, ENSG00000225585, GLMP, ENSG00000242242, ENSG00000231916, DNAJC12, TBC1D22A, DCTN1, CTBP2, ZSCAN9, IGFN1, SC5D, METAP1D, ENSG00000266953, SOX15, RAI14, FAM156A, AC138028.6, AL161638.2, AC109454.2, ENSG00000275801,
ENSG00000278791, ENSG00000274503, UBXN10, ENSG00000255057, ENSG00000213232, TNFRSF12A, CEMIP, PART1, METTL17, ENSG00000272269, CAPN13, RPL36A-HNRNPH2, GS1-204I12.4, SNORD38D, SH3RF1, ENSG00000257343, MIR5684, TMEM179, AC020891.2, ENSG00000255502, FAM241A, AL157762.1, ENSG00000225193, SIX5, CYREN,
TNF, ENSG00000283321, LOC124900322, ID2-AS1, AC008543.5, ADPGK, PON3, SLC22A8, MAP2K7, DHODH, MAPKAP1, FASTKD4, LINC01270, RN7SL36P, ENSG00000258359, ZNF813, CD44-DT, MIR30C2, SLC30A9, AL022324.3, RNU6-842P, AMHR2, AC113418.1, ENSG00000270411, BCL11B,
LOC107985049, GEMIN7, ATRAID, FMO7P, HAPLN2, LOC105369908, BET1, LRFN2, DYNC1H1, ZDHHC9, RPPH1, AL137798.1, BBS7-DT, IL15RA, KCTD4, HSD17B1, SQOR, ATP6V0B, MAST3, SIX2, RNU6-841P, VTA1, TEX2, ANXA4, ALDH1B1,
AL591222.1, RNU6-272P, ENSG00000236333, AAAS, SLC47A1, SMARCAD1, TFIP11, ENSG00000263809, MIR5192, AC093117.1, URB2, PRELID1, LINC01558, ENSG00000235513, GALNT11, Z99572.1, COPS8-DT, MRPL27, C1orf74, CCDC138, LINC03041, ENSG00000223768, CRYZL2P-SEC16B, OR8B6P, ENSG00000203363,
ENSG00000223117, AKR1B1, NORAD, MFNG, CYP2U1-AS1, USP4, MIR548V, RASSF4, AF067845.5, ENSG00000246250, TBPL1, YES1, CD37, AC026316.3, CPNE5, ENSG00000280332, LOC100418961, AC009118.1, AC007278.1, UCHL1-DT, RNU6-939P, AC019257.2, TNFAIP8, TPI1, CTSA,
ENSG00000220378, ATP5PD, DAAM2, TMEM143, ARHGAP19, YIPF1, LINC00706, AC018553.2, ENSG00000271938, AL353801.1, DRC4, ENSG00000242814, PLS1, CLCC1, H2AC8, SIRT7, ING2, H2BC8, CCR5AS, KCNN1, STAT2, NR1H3, LINC00680, RNF146, POM121C,
PNPLA7, AUP1, ALG1L2, MOSMO, ZNF836, LINC01780, DHX33, ENSG00000224323, DAZAP1, ANK2-AS1, COMMD7, ENSG00000176882, RPL21P43, ENPP3, NCAM1-AS2, ANKRD44, ENSG00000272081, SOHLH2, AC084125.3, CDC37, TIGD2, AC005632.3, SCTR, LHFPL6, NCR3,
RNU6-919P, AUTS2, NMRAL1, ERVE-5, MIR1227, ENSG00000232230, TXLNGY, MYZAP, GTSF1L, ZNF527, FBXL13, AC021979.2, ENSG00000279504, AC022916.4, KCNA10, RAB28, ENSG00000272853, ARHGEF1, ENSG00000225448, RBM33-DT, BCAS3, TCF7, PLEKHA7, GPR148, ENSG00000249820,
MS4A8, MEIOB, LOC105373696, BISPR, LOC124900314, FANCD2, ENSG00000230021, AC020909.3, TMEM41B, CBFA2T3, CUTC, ENSG00000276805, NTSR1, REV3L, LBHD1, C14orf93, TMX1, ASF1B, ENSG00000234569, RNU6-811P, ENSG00000261313, ZNF709, MICOS10, AP003498.1, AC002128.1,
CRYBB3, RCBTB2, GOLGA8B, BAX, CEP164, GSDME, ENSG00000238048, AC007493.2, ENSG00000269476, RNA5SP129, HYOU1, RPL3P6, GALNT2, PNPLA1, ENSG00000219027, LAMTOR2, MRPL34, COMMD9, AC005841.1, AC015813.1, BGN, FAM114A2, PFKL, THUMPD1, STK17A,
AL162274.2, ACTG1P14, ENSG00000228393, ENSG00000258399, ENSG00000224318, SPATA18, MMP28, MASTL, PPP1R21, ASTN1, TNFRSF1B, CASC3, CHUK, MIF4GD, LINC02569, ENSG00000244561, CYRIB, PPBPP1, SFTPD, ANGEL2, ENSG00000251322, RPL5P13, S100A13, MEGF6, PVT1,
ECHDC1, B3GAT2, ANP32BP1, RNY4, PNOC, CUL2, TIAM1-AS1, ENSG00000279982, LOXL1, UBXN2A, TIMM22, AC137834.2, BICDL1, AC103808.1, SOX10, TADA2A, AC107892.1, AC131254.2, HHEX, TRBV2, LOC101929021, CCT2, DCAF13, AC091563.1, ZNF559-ZNF177,
RNA5SP22, ARID4B, RN7SL346P, TALDO1, MCRIP1, PCNX3, ENSG00000229668, LINC02658, HEATR6, NMB, ESAM-AS1, LOC124905069, ITPR3, ENSG00000223475, WDFY3, ENSG00000237990, TMEM210, C16orf46-AS1, TMEM170B, FOXD3, CCZ1B, ENSG00000258469, SNORD26, KIRREL3-AS3, ISL2,
ENSG00000258957, SEC31B, AC068205.1, SNHG10, MIR6812, ENSG00000282432, GNB2, ENSG00000278962, ZNF680, USP22, DRP2, CEP83, GARNL3, CD80, MPST, UBE2Z, RPS4Y1, MT-CO3, ENSG00000243995, RARRES2P9, C1orf216, MMP12, RNU6-914P, CHAD, MT-CYB,
H3-4, MAP3K21, ENSG00000220506, MIR5696, CLK4, TXNDC12, ENSG00000226523, DEDD2, ENSG00000278029, ARV1, ENSG00000224637, ENSG00000221571, TMEM39B, RN7SL731P, P2RX2, MYL6, STARD3NL, RPRD1B, STAT4-AS1, HIF3A, DORIP1, PPDPF, ACP5, LOC101926907, GDF5,
FOXD1, ENSG00000279602, DUSP5, AL391262.1, RUFY1-AS1, DPP8, C1orf54, C9orf43, SLC35D4, DPY19L2P1, EGR2, TCTN1, GPR63, SF3B3, ZNF561, CASC8, H3-3B, ARVCF, PCNA, VWC2L, AC067930.1, LRRC41, MIR4757, NEK10, MIR4796,
ANAPC2, ENSG00000225746, FOLR1, NRG3, KIF3C, CSGALNACT2, DPP9, APOD, PDCD10, GGCTP1, RNY4P20, KLRF2, ACP6, PAGR1, TMED10, AC005486.1, IGHD, RN7SKP276, HAGHL, KCNMA1, GJC1, SLC52A2, LOC105371129, YY1AP1, COL4A2
